# branchiomeric skeletal muscle development

Organism: Homo sapiens
Source: Harmonizome dataset GO Biological Process Annotations 2023
Set type: biological process
Association: gene-biological process associations from curated gene annotations
Measurement: association by literature curation

The process whose specific outcome is the progression of the branchiomeric skeletal muscle over time, from its formation to the mature structure. The branchiomeric muscle is derived from cranial mesoderm and controls facial expression, pharyngeal and laryngeal function, operating the jaw. The muscle begins its development with the differentiation of the muscle cells and ends with the mature muscle. Branchiomeric muscles of mammals correspond to the gill musculature of fish. (Gene Ontology, GO_0014707)

Genes (1):
- TCF21 (transcription factor 21)

Link: http://amigo.geneontology.org/amigo/term/GO_0014707
